PMC3051378__F5
Homo sapiens, Harmonizome dataset PFOCR Pathway Figure Associations 2023

Resulting endoplasmic reticulum (ER) stress and unfolded protein response (UPR) gene network from a modelling approach using the set of differentially regulated genes common to all pancreatic cancer cell lines after nemorosone treatment (Pathway Figure Optical Character Recognition, )

Study: PMC3051378
Link: https://pfocr.wikipathways.org/figures/PMC3051378__F5.html
Set type: pathway

Genes (17):
- GSTP1 (glutathione S-transferase pi 1)
- CASP3 (caspase 3)
- JUN (Jun proto-oncogene, AP-1 transcription factor subunit)
- ASNS (asparagine synthetase (glutamine-hydrolyzing))
- HMOX1 (heme oxygenase 1)
- FOSL1 (FOS like 1, AP-1 transcription factor subunit)
- EGR1 (early growth response 1)
- CDKN1B (cyclin dependent kinase inhibitor 1B)
- BAK1 (BCL2 antagonist/killer 1)
- MCL1 (MCL1 apoptosis regulator, BCL2 family member)
- CDK4 (cyclin dependent kinase 4)
- ATF6 (activating transcription factor 6)
- BCL2L11 (BCL2 like 11)
- GPX2 (glutathione peroxidase 2)
- CCND1 (cyclin D1)
- HSPA5 (heat shock protein family A (Hsp70) member 5)
- BTG2 (BTG anti-proliferation factor 2)
